Curated Gene Ontology annotations of one organism
Evidence codes: EXP inferred from experiment; IDA direct assay; IPI physical interaction; ISS sequence or structural similarity

protein binding (molecular function, GO:0005515)
- P13529 (Genome polyprotein): enables, IPI with UniProtKB:M1J8U6 PMID:23382802

host cell cytoplasm (cellular component, GO:0030430)
- P13529: located in, EXP PMID:23382802; located in, ISS; located in, IDA PMID:23382802

host cell cytoplasmic vesicle (cellular component, GO:0044161)
- P13529: located in, ISS

host cell nucleus (cellular component, GO:0042025)
- P13529: located in, EXP PMID:23382802; located in, IDA PMID:23382802; located in, ISS

Organism: Plum pox virus D
